# AURKA (aurora kinase A)

Organism: Homo sapiens
Source: KEA3, BioGRID 2021 library
Content: binding partners from BioGRID

Interacting proteins (402):
AATF, ABCB7, ACACA, AKT1, AMER1, ANGPTL4, ANP32B, APEX1, APP, ARFGAP1, ARL2, ARPC1B, ARPC2, ASCC1, ATAD3B, ATRX, ATXN10, AUNIP, AURKA, AURKAIP1, AURKB, BAAT, BARD1, BCL2L1, BCL2L11,
BEX2, BIRC5, BLID, BRAF, BRCA1, BRD4, BTK, BTRC, CALCOCO1, CALU, CBX3, CCND2, CCNE1, CDC20, CDC37, CDH13, CDK8, CDKN2A, CELA2B, CENPK, CEP128, CEP131, CEP192, CEP295, CEP55,
CHFR, CHMP5, CHUK, CIC, CNOT12, CNOT2, CNOT7, CNOT8, CNOT9, CNTROB, COPA, COPRS, COPS4, CORO2A, CSN2, CSNK2A1, CTCFL, CTNNB1, CTNNBL1, CTNND1, CTPS1, CUL3, CYLC2, DAB2, DACH1,
DCAF7, DDB1, DDX5, DHX9, DICER1, DKK3, DLGAP5, DNAAF8, EEF1A1, EEF1A2, EEF2, EFTUD2, EGLN3, EHMT2, ELOF1, EMC1, ENTR1, EPHA2, EPRS1, EPS15, EPS15L1, EPSTI1, ERBB2, ERRFI1, ESR1,
ESS2, EZR, FAM131B, FANCA, FASN, FBN2, FBP2, FBXO30, FBXW7, FEZ1, FOXF1, FOXP1, FTH1, FTL, FUS, FZR1, GADD45A, GAPVD1, GMNN, GSK3B, GTF2E1, GTF3C2, GTF3C4, H3-4, H3C1,
H4C1, HARS2, HDAC2, HDAC6, HEATR5B, HEMGN, HIF1A, HMMR, HNRNPA1, HNRNPA2B1, HNRNPD, HNRNPF, HNRNPK, HNRNPU, HSP90AA1, HSP90AB1, HSPA1A, HSPA2, HSPA5, HSPA8, HSPA9, HSPD1, IARS1, IFI16, IGF2BP1,
IGF2BP3, IGFBP3, IKBKB, IKBKG, ILF2, ILF3, INCENP, IRS4, ITPKC, KHDRBS2, KIF16B, KIF2C, KIRREL2, KLF4, KLHL18, KLK5, KLRG2, LARP1, LARP7, LATS2, LBHD1, LEF1, LIG1, LIMD1, LRPPRC,
LYPD3, LYZ, MAP2K1, MAP2K3, MAP3K5, MAPK3, MAPK6, MAPRE1, MAPRE2, MAPRE3, MATR3, MBD3, MBP, MBTPS2, MDM2, MECR, MED16, MED26, MFAP4, MRPL16, MRPL24, MRPL28, MRPS22, MRPS35, MTA3,
MTMR3, MTMR4, MTMR7, MYC, MYCL, MYCN, MYT1, MYT1L, NANS, NAT2, NCOR2, NDC80, NEDD9, NF2, NFKB1, NFKBIA, NFXL1, NIN, NKX1-1, NME1, NPM1, NSD2, NUCLEOLIN, NUF2, OSBPL3,
OSBPL6, OTUB1, OTUD7B, PAK5, PARP10, PASK, PAX4, PAX8, PCMT1, PDCD6, PDGFRA, PDLIM2, PEAK1, PFKM, PITRM1, PLA2G10, PLEKHA4, PLK1, PLK3, PMF1, PML, PNISR, POU4F3, PPP1CA, PPP1CB,
PPP1CC, PPP2CB, PPP3R2, PPP6C, PPP6R2, PPP6R3, PRKCSH, PRKN, PRRC2C, PSEN2, PSMA1, PSMA5, PSMA6, PSMB5, PSMB7, PSMC3IP, PSRC1, PTP4A3, PTPN23, PTPN5, PTPRD, PTTG1, PUM2, RAB10, RANBP3,
RAPGEF6, RASA1, RASSF1, REL, RELA, REST, RIC3, RIOK1, RPIA, RPL11, RPL12, RPL22, RPL23, RPL27, RPL30, RPL35, RPL38, RPLP0, RPLP2, RPS10, RPS11, RPS14, RPS16, RPS19, RPS27,
RPS3, RPS3A, RPS4X, RPS5, RPS7P4, S100A14, SCGB3A1, SCYL1, SEC61B, SEC61G, SETD2, SFRP4, SH3GL1, SIN3B, SIRT7, SKP1, SLIRP-OT1, SMC2, SNW1, SNX18, SNX9, SOD2, SORL1, SOX18, SOX3,
SOX30, SOX4, SREBF2, SRFBP1, SRP9, SRPK1, SRPK2, SSRP1, STAT2, STK11, STX17, SUPT20H, SWT1, SYNRG, TACC1, TACC3, TAF9, TARBP2, TARS1, TBC1D2, TBX10, TCEAL2, TCEAL4, TCERG1, TCF3,
TCOF1, TEAD2, TFAP2A, TFAP2B, TGFB1, THRSP, TLK1, TLK2, TNRC6C, TP53, TP73, TPX2, TRIM28, TRMO, TRRAP, TSC1, TSTD2, TTC4, TUBA1C, TUBB, TUBB4B, TUBG1, UBA1, UBA2, UBB,
UBE2C, UBE2I, UBE2L3, UBE2N, UBTF, UQCC2, USP2, USP21, USP47, USP9X, VHL, WAPL, WDR35, WDR62, WIF1, XPA, XPO1, YBX1, YY1, ZFHX3, ZKSCAN2, ZMYM1, ZNF189, ZNF510, ZNF598,
ZNRD2, ZSWIM8
